Organism: Schizosaccharomyces pombe
Source: Gene Ontology annotations
Aspect: biological process
Evidence codes: IBA biological aspect of ancestor; IMP mutant phenotype

Genes annotated directly (2):
- drc1: involved in, IMP PMID:16990792; IBA
- cdc45 (DNA replication pre-initiation complex subunit Cdc45): involved in, IMP PMID:11344166; IMP PMID:16990792; IBA

GO term: mitotic DNA replication preinitiation complex assembly
Any DNA replication preinitiation complex assembly that is involved in mitotic cell cycle.
Identifier: GO:1902977
Synonyms: DNA replication preinitiation complex formation involved in mitotic cell cycle; pre-IC complex assembly involved in mitotic cell cycle
Parent terms: is a DNA replication preinitiation complex assembly; is a mitotic cell cycle process; part of mitotic DNA replication
